Organism: Schizosaccharomyces pombe
Source: Gene Ontology annotations
Aspect: biological process
Evidence codes: IBA biological aspect of ancestor; IDA direct assay; IEA electronic annotation

Genes annotated directly (2):
- cfr1 (CHS5-like protein Cfr1): involved in, IDA PMID:27974503
- bch1 (ChAPs family protein): involved in, IDA PMID:27974503

Genes annotated directly: involved in, IEA (19):
apl1, apl2, apl3, apl5, aps2, aps3, cog2, gdi1, gea1, ist1, sec61, sec6102, sec62, sec73, sec74, sss1, vas2, vps17, vps35

Genes annotated directly: involved in, IBA (6):
- atg24 (autophagy associated protein Atg24)
- atg2402 (autophagy associated protein)
- did2 (ESCRT III complex subunit Did2)
- did4 (ESCRT-III subunit protein DID4)
- pga2 (protein trafficking protein Pga2)
- vps24 (ESCRT-III subunit protein VPS24)

Complexes and other annotated entities (1):
- Exomer complex: involved in, IDA PMID:27974503

Further genes annotated to more specific terms (228):
SPOM_SPAC23D3.13C, kap104, tim14, rtp1, mtx2, vps25, sly1, sec27, pex8, SPOM_SPBC1271.05C, klp6, nup40, tbc13, SPOM_SPAC16A10.03C, sec231, tre1, tim23, tim15, SPOM_SPAC9E9.04, ptr1, nup211, pep3, srp14, sec2302, xdj1,
pam17, apl6, nup85, kap95, spc34, bro1, gpp74, tom7, gga22, cop1, nup146, vps28, ubc16, aut12, nup189, vps32, nup120, sec13, mvp1, grp2, ubx4, SPOM_SPBC3E7.11C, alp7, tom20, vps15,
ape2, uso1, sed5, hba1, mim2, srp54, apm4, vps20, SPOM_SPAC57A7.15C, alp14, tim10, hse1, sst2, lap2, emp24, sbh1, mim1, aly2, ypt5, mug170, syo2, pex13, nup155, tom5, tvp23,
gga21, spc19, klp5, ypt3, SPOM_SPBC557.05, kap111, SPOM_SPCC613.08, grp1, tim9, pas4, sac32, pex1, nup97, fet5, ric1, erp2, pom152, srp102, kap113, erp5, tlg1, nup82, tim21, any1, vps41,
ret3, tim50, sst6, pub1, tim16, mcp60, mtr10, crm1, cdc48, duo1, fsv1, vps16, erv25, sec17, hsp10, srp101, ypt7, clc1, arf6, mgr2, any2, vps33, nup131, chc1, tom6,
sal3, apm1, sbp1, dam1, SPOM_SPAC4H3.01, sar1, rga7, dad3, ssc1, apl4, sst4, tea2, opi10, sec1, vti1, nup44, msn5, gpn2, vps8, rod1, vps11, cut15, sec66, nsp1, tim44,
imp1, psy1, npp106, dot2, nup184, kap109, spi1, nbr1, aly3, sil1, cog3, sfb3, atg20, pex12, vps26, pub2, sec21, mtx1, sec26, aly1, tim17, ksh1, dad1, tom70, pub3,
mdm10, snx41, pep12, pex6, ryh1, kap123, pex19, pex7, rna1, nxt2, dad5, ste24, tom22, dad2, nup107, pex5, pex3, iwr1, vsl1, sec24, ask1, ubc13, ypt71, tlg2, vam6,
nmd5, nup132, tom40, dad4, nup60, pkl1, pex14, nce101, kap114, sec18, SPOM_SPCC16C4.04, vps10, sec15, vps45, ypt1, apm3, sam50, mge1, tim22, ear1, vps36, vps4, sac3, nup124, mog1,
arf1, pex16, nup61

GO term: protein transport
The directed movement of proteins into, out of or within a cell, or between cells, by means of some agent such as a transporter or pore.
Identifier: GO:0015031
Parent terms: is a transport; is a intracellular protein localization; is a establishment of protein localization
Child terms with annotated genes: intracellular protein transport (226); protein secretion (4); retrograde protein transport, ER to cytosol (2); Golgi to plasma membrane protein transport (8); ubiquitin-dependent endocytosis (8); protein transmembrane transport (49); microtubule-based protein transport (16)
